regulation of cristae formation
Bos taurus, Gene Ontology annotations

Any process that modulates the frequency, rate or extent of cristae formation.

Identifier: GO:1903850
Parent terms: is a regulation of mitochondrion organization
Regulates: regulates cristae formation
Child terms with annotated genes: positive regulation of cristae formation (2)
Aspect: biological process
Evidence codes: IEA electronic annotation; ISS sequence or structural similarity

Genes annotated directly (1):
- OMA1 (OMA1 zinc metallopeptidase): involved in, ISS; IEA

Further genes annotated to more specific terms (2):
- ADCK1 (aarF domain containing kinase 1)
- MICU1 (mitochondrial calcium uptake 1)
